NANOGP8 (Nanog homeobox retrogene P8)
Homo sapiens, ChEA3 tissue library, ovary

Content: genes co-expressed with the factor in samples of this tissue

Co-expressed genes (300):
TRDJ2, OR1F2P, OR4A13P, RP11-812E19.5, RP11-578C11.2, OR10G9, ZNF519P3, TRDJ3, OR4C11, TRBV21OR9-2, BSPH1, TRAV7, OR4P1P, CYP2A13, OR51F1, SPANXN2, OR51C1, OR1A1, RP11-170L3.6, OR8K5, CH17-132F21.4, MTCYBP3, IGHV3OR16-11, OR1D4, RP11-585F1.6,
RESP18, GPR33, OR5H6, AC005488.11, GU182355.5, GK2, AC009237.10, DEFT1P2, RP11-241F15.1, OR8H2, OR8K3, OR6X1, C5orf47, OR1F1, AC018892.8, OR7E37P, CFTRP3, ZNF859P, CPAP, OR2L6P, DEFB107A, TRAJ50, CFTRP2, RP11-454P7.1, AC108938.3,
GLYATL1P4, TRAJ56, RP11-293F5.8, OR4C12, CEP170P1, RP11-955H22.2, VN1R4, HNRNPA3P5, OR7A10, OR2J1, INTS4P1, KRTAP27-1, KRT39, OR2L3, OR8U3, OR2AG1, TRIM49B, TRAJ6, LRRC74A, ITGB1BP2, AC008834.2, OR6C65, PBX3, AP000648.3, OR2J2,
OR10D4P, OR1D5, OR6C68, TAS1R2, TRGJP1, DEFB127, LINC00328-2P, ZNG1E, POM121L2, ANKRD20A2P, OR4K14, VWA8P1, OR6M2P, MTND5P8, KRTAP6-2, BMS1P9, KIR2DL3, TRAV35, OR5M8, TRGJP, ODF4, KIR2DL2, GJA10, RP11-163O19.16, OR6P1,
UACA, OR5AR1, PROSER1, TRAJ22, TRAV26-1, OCM, LCE6A, TRAJ59, OR7E160P, LIM2, RGPD6, KRTAP25-1, TRAV41, RP11-107C16.2, RNF17, KIR2DP1, OR6B1, RP11-439M15.1, OR1I1, ST13P12, RP11-252P18.1, OR51A2, MMP26, TRAV8-7, SMR3B,
OR51A4, RPL23AP53, NPIPB1P, OR5BS1, ANKRD18B, TRAJ12, OR10V1, CH17-262O2.1, HNRNPA3P13, IFNA21, MAP3K19, PDS5B, OR5D2P, C1orf105, OR6N2, SULT6B1, RP4-801G22.2, OR51J1, KIR3DL3, TRAJ20, OR2L5, OR5D18, OR5H2, OR9G3P, OR56B4,
CFTRP1, NF1P7, C5orf52, OR4D1, BTG4, CLEC9A, SLC5A4, SLC10A5, LGALS13, GPX5, KRTAP29-1, CA5AP1, GS1-388B5.3, HNRNPCL3, FRG2EP, TRIM49C, NF1P9, OR5D14, GRXCR2, OR6Y1, OR4F6, DEFB116, MPL, MROH3P, PSKH2,
HSPD1P3, GOLGA8UP, OR4D2, NXF5, KPLCE, ARMC12, OR6C5P, RP11-163O19.1, RP11-632K20.2, RP11-578F21.6, OR7E129P, OR8B4, AC004980.8, OR10A7, CHEK2P2, OR10J2P, DEFB110, CT476828.11, CT476828.22, OR11K1P, PGLYRP3, RP11-848G14.2, TRAJ36, CH17-262O2.2, OR5H7P,
OR4K15, OR2AP1, AC009237.4, AC009237.13, SPATA19, MEPE, OR5H15, FSHB, OR7E145P, RP11-51L5.4, LINC03052, HSF5, ZNF705B, OR10G2, CTAGE1, SATL1, CIMIP6, BRCA2, KRTAP15-1, TRIM43B, KRT1, EDDM3B, OR2AJ1, CENPF, VN1R10P,
ANAPC1, OR4C4P, CCDC18, SMG1P2, HYAL6P, OR4K2, OR14I1, ZNG1B, TRIM51CP, BMS1P12, CABS1, AP000445.2, SNURFL, OR7E121P, OR52B1P, AC010091.1, BP-21264C1.1, ZNF280C, CEP170, ANKRD18A, OR52M1, CNTRL, OR7E1P, RP11-56P9.4, SPDYE7P,
GOLGA6D, ASB15, GCG, OR2J3, ANKRD36, WEE2, CFAP141, GHRHR, TRAV9-1, TBC1D21, ZNF734P, OR2M4, UMOD, TMEM202, OR13G1, OR4G2P, TRAV11, ZNF840P, NUTM2HP, OR6C74, KIR2DL4, OR4K8P, SPINT5P, MEP1B, RP11-1396O13.13,
WFDC13, OR10Z1, NXF4, TPTE2P1, OR7E36P, TRBV24OR9-2, OR52A5, OR2L2, DEFB114, RP11-313I2.7, PNLIPRP2, OR2L13, IGHV1OR16-3, SMG1P6, ZNF705EP, ZNF705CP, FMO6P, KIR3DL2, HNRNPA3P14, DEFB112, TRIM51EP, RP11-166N6.1, RNF133, IFNA10, TRAJ45
